Set: PMC10243915-uxad037 Suppl Supplementary Table s1a.pdf-112-ZNF544 ZNF544
Species: Homo sapiens
Database: Enrichr library Rummagene transcription factors
Study: PMC10243915
Set type: gene sets mined from supplementary tables of open-access papers
Resource: https://rummagene.com/

Genes (26):
ARCN1 BUB1B COPS8 DALRD3 DOCK4 DYRK4 EFS ERGIC2 FAM76A FXYD6 FXYD6P3 HNRNPH3 ILDR1 KCNAB2 LAMP5 LRMDA NAIF1 NOP58 PPM1G RAP2C SKA2 SNX33 SPATA2L TMEM240 USP8
ZNF189
